Organism: Homo sapiens
Source: Harmonizome dataset GeneSigDB Published Gene Signatures
Set type: PubMedID
Association: gene-PubMedID associations by PubMedID of publication reporting gene signature
Measurement: association by data aggregation

Genes (9):
- ACP1 (acid phosphatase 1)
- AKR1C2 (aldo-keto reductase family 1 member C2)
- ARHGDIB (Rho GDP dissociation inhibitor beta)
- CYP27A1 (cytochrome P450 family 27 subfamily A member 1)
- MTHFD1 (methylenetetrahydrofolate dehydrogenase, cyclohydrolase and formyltetrahydrofolate synthetase 1)
- PGRMC1 (progesterone receptor membrane component 1)
- PPT1 (palmitoyl-protein thioesterase 1)
- UGP2 (UDP-glucose pyrophosphorylase 2)
- VIM (vimentin)

Set: 12136251-table3
Study: PMID:12136251
Link: http://genesigdb.org/genesigdb/signaturedetail.jsp?signatureId=12136251-table3
